Gene set: ERCC2
Species: Homo sapiens
Database: Harmonizome dataset MSigDB Cancer Gene Co-expression Modules
Description: excision repair cross-complementation group 2. The nucleotide excision repair pathway is a mechanism to repair damage to DNA. The protein encoded by this gene is involved in transcription-coupled nucleotide excision repair and is an integral member of the basal transcription factor BTF2/TFIIH complex. The gene product has ATP-dependent DNA helicase activity and belongs to the RAD3/XPD subfamily of helicases. Defects in this gene can result in three different disorders, the cancer-prone syndrome xeroderma pigmentosum complementation group D, trichothiodystrophy, and Cockayne syndrome. Alternatively spliced transcript variants encoding different isoforms have been found for this gene. [provided by RefSeq, Aug 2008] (NCBI Entrez Gene Database, 2068)
Link: http://www.broadinstitute.org/gsea/msigdb/cards/MORF_ERCC2
Set type: co-expressed gene
Association: gene-gene associations by co-expression of genes across collections of microarray samples
Measurement: gene expression by microarray or RNA-seq

Genes (102):
PAX9 EIF5B DPT SCAMP1 HTR7 TPR P4HA1 CHD9 TMEM11 KLHL18 PIGB PPP5C CSTF3 FANCG RBBP8 CDK13 FDXR DDB1 SPEF1 BPHL BTD PIGF MUTYH KRT33A ITIH4
PCGF1 PARVB SFSWAP NFRKB TAF5L NFYB SSTR5 AGPS WDR62 PAXIP1 BAHD1 SLC22A24 PLIN3 MFN2 SH2B1 AMFR SLC24A1 ZNF500 PIGR MPST MC2R JRK TRIM27 ZNF592 PIK3CB
LEPROTL1 SLC30A3 TMEM94 IMPA1 TAF2 CPSF4 PSMF1 GRIK5 CAMK2G KIAA0586 RERE TLN2 FRYL LAIR1 GLE1 MTX1 GSK3B ATRX INPP5E SLC25A11 GRIP2 PEX6 DOK1 ENTREP1 PAX8
B4GALT3 SEC31A MT4 RFC1 MGAT1 HNRNPL CLPX CLP1 IRF2 NUMB SIK3 MRE11 DIMT1 RAP1A INTS10 PLEKHB1 ERCC2 EXTL3 DENND4A NKRF RASSF1 CHD3 NEK9 DNAJC7 TTI1
GPATCH8 TBC1D22A
